Organism: Mus musculus
Source: CellMarker 2.0
Tissue: Annulus fibrosus
Condition: normal

Marker genes (2):
- Igfbp6 (insulin-like growth factor binding protein 6): experiment (PMID 35386822)
- Tnxb (tenascin XB): experiment (PMID 35386822)

Cell type: Fibrochondrocyte-like annulus fibrosus cell, Annulus fibrosus
Papers: Decoding the annulus fibrosus cell atlas by scRNA-seq to develop an inducible composite hydrogel: A novel strategy for disc reconstruction. Bioactive materials 2022 (PMID 35386822)
